Set: Breast Carcinoma
Species: Homo sapiens
Database: Enrichr library GeDiPNet 2023
Set type: genes associated with a disease
Resource: http://gedipnet.bicnirrh.res.in/

Genes (859):
AAGAB, ABCA8, ABCB1, ABCC1, ABCF1, ABCG2, ABL1, ACHE, ACO2, ACTA2, ACVR1, ADAM10, ADAM29, ADAM30, ADAM33, ADAMTS1, ADAMTS7P3, ADAR, ADCY3, ADCY8, ADCY9, ADSS1, AFP, AGR2, AHR,
AHRR, AKAP12, AKAP9, AKT1, AKT2, ALDOA, ALK, ALKBH8, AMFR, ANGPTL4, ANKIB1, ANKLE1, ANKRD34A, ANTXR1, ANXA13, AP4B1, APC, APC2, APOBEC3A, APOBEC3B, APRT, AQP4-AS1, AR, ARAF, AREG,
ARF1, ARHGAP27, ARHGAP5, ARHGDIA, ARHGEF5, ARID1A, ARID1B, ARL17B, ARRDC3, ARRDC3-AS1, ARTN, ASH1L, ASTN2, ASTN2-AS1, ATAD5, ATE1, ATG10, ATM, ATP6AP1L, ATP7B, ATXN1, ATXN2, ATXN7, AURKA, B4GAT1,
BAALC, BAALC-AS1, BABAM1, BAG1, BAIAP2L1, BAP1, BARD1, BAX, BBS2, BCAR3, BCAR4, BCAS4, BCHE, BCL2, BCL2A1, BCL2L11, BIRC2, BIRC5, BMP2, BMP4, BMPR1A, BMPR2, BRAF, BRCA1, BRCA2,
BRIP1, BTK, BTN2A1, BTN3A2, C11orf65, C1QBP, CABLES1, CADM1, CASC15, CASC16, CASC8, CASC9, CASP7, CASP8, CASZ1, CAT, CATSPERT, CAV1, CBX8, CCDC134, CCDC170, CCDC88C, CCL20, CCND1, CCNE1,
CCNH, CCT5, CD109, CD160, CD34, CD40, CD74, CDA, CDC14A, CDCA7L, CDH1, CDH2, CDH5, CDKAL1, CDKN1A, CDKN1B, CDKN2A, CDKN2B-AS1, CDYL2, CENPF, CFL1, CFLAR, CHEK1, CHEK2, CHST9,
CLDN1, CLDN4, CLIC1, CLUL1, CMC1, CMC2, CMSS1, CNR2, CNTD1, CNTNAP1, COL14A1, COL1A1, COL7A1, COL8A1, COMT, COTL1, CPNE5, CPT1A, CREB5, CRHR1, CSF1, CSF1R, CSF2, CSF3, CST6,
CTNNA2, CTNNB1, CTU1, CTU2, CUL5, CUX1, CXCL12, CXCL2, CXCL3, CXCL8, CXCL9, CXCR4, CYP17A1, CYP19A1, CYP1A1, CYP1B1, CYP24A1, CYP2D6, CYP3A4, CYP51A1-AS1, DAP3, DAP3P1, DCLRE1B, DDIT3, DEK,
DEPP1, DERA, DES, DHFR, DIO3, DIRC3, DKK1, DLL1, DLL4, DLX2-DT, DNAH11, DNAJC1, DNMT1, DNMT3A, DNMT3B, DPY19L2P2, DPYD, DSC3, DTX3, DYNC2H1, E2F1, EBF1, EBF2, EDNRB, EEF1B2,
EEF2, EFEMP1, EFNA1, EFR3B, EGF, EGFR, EGR2, EIF2S2, EIF6, ELK3, ELL, ELP1, ELP3, EMBP1, EMID1, EMSY, ENO1, EP300, EPB41L3, EPHB4, EPOR, ERBB2, ERBB3, ERBB4, ESR1,
ESR2, ESRRA, ESRRG, ETS2, ETV4, EVL, EXO1, EXT2, EZH2, F3, FABP7, FAF1, FASN, FBL, FBXL13, FBXW7, FGD5, FGF10, FGF3, FGF4, FGFR1, FGFR2, FH, FHL2, FILIP1L,
FKBPL, FLACC1, FLNA, FLT1, FN1, FOS, FOXA1, FOXK2, FOXM1, FOXP1, FOXP3, FOXQ1, FRMD4A, FRY, FST, FTO, GALNT16, GAREM1, GATA3, GATAD2A, GBA1LP, GDF10, GIPR, GJA1, GNAI2,
GNGT1, GPER1, GPI, GPNMB, GPR161, GPX1, GPX2, GPX4, GRAMD1B, GRB7, GRHL1, GRIK2, GSTM2, GSTP1, GUCY1A2, GZMB, H1-2, H19, H2AX, H2BC12, H2BC4, H2BC6, H6PD, HADHB, HAPLN4,
HCN1, HERC2, HES1, HEY1, HEY2, HEYL, HHEX, HIC1, HIF1A, HIVEP3, HLA-A, HLA-B, HMMR, HMOX1, HNF1B, HNF4G, HNRNPK, HNRNPL, HNRNPR, HOOK2, HORMAD2, HORMAD2-AS1, HOXB13, HOXB9, HOXD11,
HP, HPSE, HRAS, HRG, HSP90AA1, HSPA1B, HSPA4, HYCC2, IBSP, ICAM5, IDH1, IDH2, IDO1, IFNB1, IFNG, IGBP1, IGF1, IGF1R, IGFBP5, IGFBP7, IL10, IL1B, IL24, IL6, INCENP,
INPP4B, INTS10, IST1, ITPR1, ITSN2, JAG1, JAG2, JMJD1C, JMJD6, JUN, KANSL1, KANSL1-AS1, KCNH1, KCNN4, KCTD1, KDR, KIT, KLHDC10, KLHDC7A, KLK10, KLLN, KMT2D, KMT5B, KRAS, KRIT1,
KRT14, KRT18, KRT5, KRT8, L3MBTL2, L3MBTL2-AS1, L3MBTL3, LAMTOR5, LBX1, LDHAL6B, LDHB, LEF1, LEKR1, LEP, LEPR, LGR6, LIMD2, LINC-PINT, LINC00240, LINC00511, LINC00583, LINC00623, LINC00671, LINC00886, LINC01376,
LINC01416, LINC01488, LINC02068, LINC02143, LINC02236, LINC02284, LINC02621, LINC02646, LINC02829, LLGL1, LLGL2, LMX1B, LOXL2, LPAR1, LRRC37A, LRRC37A2, LRRC3B, LRRC41, LRRD1, LSP1, MACIR, MAGI3, MAL, MALAT1, MAN2C1,
MAP2K4, MAP2K7, MAP3K1, MAP3K13, MAP4, MAPT, MAST1, MAST2, MCM8, MDM2, MDM4, MECOM, MED12, MED28, MEIS1, METTL6, MFGE8, MIER3, MIF, MIR101-2, MIR10A, MIR10B, MIR126, MIR127, MIR132,
MIR141, MIR145, MIR146A, MIR152, MIR200B, MIR200C, MIR205, MIR206, MIR214, MIR221, MIR222, MIR24-2, MIR29A, MIR301A, MIR31HG, MIR342, MIR345, MIR429, MIR4435-2HG, MIR489, MIR5689HG, MKI67, MLH1, MLLT10, MME,
MMP1, MMP14, MMP2, MMP3, MMP9, MN1, MNX1-AS1, MPP4, MRE11, MRPL13, MRPL19, MRPL9, MRPS22, MRPS23, MRPS28, MRPS7, MRTFA, MSH2, MSH6, MST1, MT3, MTDH, MTHFR, MTMR11, MTOR,
MTR, MTX1, MYH9, MYL3, MYO9B, NAT2, NBN, NBPF10, NCOA1, NCOA2, NCOA3, NCOR1, NDRG1, NDUFS3, NECTIN2, NEK10, NELFA, NF2, NFIX, NFKBIA, NIN, NISCH, NLRC4, NMBR, NOP9,
NORAD, NOS2, NOS3, NOTCH1, NOTCH2, NOTCH3, NOTCH4, NQO1, NQO2, NR2F1, NR2F6, NRCAM, NREP, NRG1, NRIP1, NSD2, NSUN6, NTHL1, NUDT17, NUDT2, OCLN, OPCML, OR12D3, OR2A1-AS1, OR5V1,
OTUD7B, PABPC1, PADI6, PAEP, PAK1, PALB2, PALLD, PARP1, PARP8, PARVB, PAX9, PBRM1, PCAT1, PCDHGB6, PCNT, PDE2A, PDE4D, PDGFA, PDPK1, PDS5B, PDZK1, PER3, PEX14, PGAM1P5, PGR,
PHB1, PHGDH, PHLDA3, PHLDB3, PIDD1, PIK3CA, PIK3CB, PIM1, PIN1, PIP4K2A, PITPNB, PKD2, PKN2-AS1, PLA2G4A, PLA2G6, PLEKHD1, POGLUT3, POLD1, POLE, POLR1HASP, POLR2J, POM121L2, POU5F1B, PPA2, PPARGC1B,
PPCDC, PPM1D, PPM1K-DT, PPP1R12B, PPP2R1B, PRC1, PRC1-AS1, PRDM6, PRKACB, PRKG1, PRKN, PROX1-AS1, PTEN, PTGS1, PTGS2, PTHLH, PTPN9, PTPRD, PTPRN2, PVT1, RAD50, RAD51, RAD51B, RAD51C, RAD51D,
RAD54L, RAF1, RALY, RALYL, RARA, RARB, RASA2, RB1, RB1CC1, RBBP8, RBM3, RCCD1, RECQL, RELA, REPS2, RFPL1S, RGS2, RIBC2, RIC8A, RIN2, RMND1, RN7SL108P, RNF115, RNF146, RNF182,
RNF43, ROR1, RPL12P42, RPL23A, RPL23AP53, RPL31, RPLP2, RPS4X, RPS6, RPS6KB2, RPS7, RPS8, RRAD, RSPO3, RTKN2, RXRB, SCAMP2, SCAND3, SCFD2, SDHB, SDHC, SDHD, SEC23B, SERPINB2, SERPINB5,
SETBP1, SETD2, SFRP1, SFRP2, SFRP5, SGCE, SH2B3, SHMT1, SIAH2, SIK3, SIM1, SIRT1, SLC10A6, SLC14A2, SLC16A3, SLC17A3, SLC22A4, SLC25A21, SLC28A1, SLC2A1, SLC2A10, SLC2A2, SLC2A5, SLC39A6, SLC4A7,
SLC5A5, SLC67A1, SLCO1B1, SMAD4, SMARCD1, SMC2, SNAI1, SNAI2, SNCG, SNX32, SOD2, SPAG17, SPAG6, SPATA18, SPP1, SRC, SREBF1, SREBF2, SSBP4, STAG3L2, STARD8, STAT3, STAT5A, STC2, STK11,
STMN1, STXBP4, SUB1, SULT1A1, SV2C, SYNE1, SYNJ2, TAB2, TACC2, TAFA4, TAGLN, TANK, TASOR2, TBC1D29P, TBX3, TCF7L2, TCL1B, TEFM, TENT5A, TERT, TET2, TFAP2A, TFPI2, TFRC, TGFBR2,
TGM2, TH2LCRR, THBS1, THEMIS2, TLE3, TLR1, TMEM25, TMTC1, TNF, TNFSF10, TNIP1, TNIP3, TNNT3, TNRC6B, TNS1, TOP2A, TOX3, TP53, TP53BP1, TP53BP2, TP73, TPK1, TRAK2, TRERF1, TRIDDENT,
TRIM31, TRIM46, TRMT11, TRPS1, TSPAN16, TTBK1, TTC28, TUBA1C, TUBB3, TWIST1, TXN, TYMS, UBD, UBE2C, UBLCP1, UMPS, UPK1B, USHBP1, USP28, VDR, VEGFB, VEGFC, VGLL3, VIM, VPS39,
WDR43, WNT10B, WNT3, WRN, WT1, WWOX, XPNPEP3, XRCC2, XRCC3, XRCC6, YAP1, YBX1, YJEFN3, ZBED6, ZBTB38, ZC3H11A, ZC3H7B, ZEB1, ZEB2, ZFPM2, ZKSCAN3, ZMIZ1, ZNF184, ZNF365, ZNF366,
ZNF37A, ZNF404, ZNF432, ZNF45, ZNF613, ZNF667-AS1, ZNRF3, ZSCAN16-AS1, ZSWIM5
